positive regulation of mitotic division septum assembly
Candidozyma auris, Gene Ontology annotations

Any process that activates or increases the frequency, rate or extent of mitotic division septum formation. Division septum formation is the assembly and arrangement of a septum that spans the plasma membrane interface between progeny cells following cytokinesis.

Identifier: GO:0140281
Synonyms: activation of division septum formation involved in mitotic cell cycle; activation of formation of division septum involved in mitotic cell cycle; activation of mitotic division septum assembly; activation of septin assembly and septum biosynthesis involved in mitotic cell cycle; activation of septin assembly and septum formation involved in mitotic cell cycle; positive regulation of division septum formation involved in mitotic cell cycle
Parent terms: is a positive regulation of division septum assembly; is a regulation of mitotic division septum assembly; is a positive regulation of mitotic cytokinetic process
Regulates: positively regulates mitotic division septum assembly
Aspect: biological process
Evidence codes: IEA electronic annotation

Genes annotated directly: acts upstream of or within, IEA (6):
B9J08_000417 B9J08_002487 B9J08_003424 B9J08_004757 B9J08_004955 CNA1
